# tfe3

Organism: Homo sapiens
Source: Harmonizome dataset GeneRIF Biological Term Annotations
Set type: biological term
Association: gene-biological term associations from literature-supported statements describing functions of genes
Measurement: association by literature curation

transcription factor binding to IGHM enhancer 3. This gene encodes a basic helix-loop-helix domain-containing transcription factor that binds MUE3-type E-box sequences in the promoter of genes. The encoded protein promotes the expression of genes downstream of transforming growth factor beta (TGF-beta) signaling. This gene may be involved in chromosomal translocations in renal cell carcinomas and other cancers, resulting in the production of fusion proteins. Translocation partners include PRCC (papillary renal cell carcinoma), NONO (non-POU domain containing, octamer-binding), and ASPSCR1 (alveolar soft part sarcoma chromosome region, candidate 1), among other genes. Alternative splicing results in multiple transcript variants. [provided by RefSeq, Aug 2013] (NCBI Entrez Gene Database, 7030)

Genes (8):
- ASPSCR1 (ASPSCR1 tether for SLC2A4, UBX domain containing)
- CTSK (cathepsin K)
- E2F3 (E2F transcription factor 3)
- FLCN (folliculin)
- MITF (melanocyte inducing transcription factor)
- TFE3 (transcription factor binding to IGHM enhancer 3)
- TFEB (transcription factor EB)
- TSC2 (TSC complex subunit 2)
